# negative regulation of transcription from RNA polymerase II promoter (GO:0000122)

Organism: Saccharomyces cerevisiae
Source: YeastEnrichr library GO Biological Process 2018
Set type: genes annotated to a Gene Ontology biological process

Genes (66):
ACE2, ADF1, ARG82, BYE1, CAK1, CDC28, CRF1, CSE2, CYC8, DAL80, DEP1, DIG1, DIG2, DOT6, FUN30, GAL80, GCR2, GLC7, GLN3, HAC1, HDA1, HDA2, HDA3, HIR2, HTA1,
JHD2, KAR4, LAP3, MED1, MED2, MED7, MED8, MET31, MET32, MKS1, OAF3, PAF1, PHO80, PHO85, RAP1, RFX1, RGR1, RGT1, RIM101, RME1, RPD3, RSC9, RTT106, RXT2, SDS3,
SET1, SFL1, SKO1, SSN2, SSN3, SSN8, STH1, TUP1, UME6, WTM1, WTM2, XBP1, YAP5, YAP6, YAP7, YHP1
